Organism: Homo sapiens
Source: miEAA, miRTarBase mature

microRNAs (18):
hsa-miR-219a-5p, hsa-miR-6766-3p, hsa-miR-508-3p, hsa-miR-3161, hsa-miR-580-5p, hsa-miR-548az-5p, hsa-miR-548n, hsa-miR-4445-5p, hsa-miR-3127-3p, hsa-miR-6826-3p, hsa-miR-599, hsa-miR-4782-3p, hsa-miR-382-5p, hsa-miR-2054, hsa-miR-6756-3p, hsa-miR-3938, hsa-miR-548t-5p, hsa-miR-4780

microRNA set: GPR176
